Organism: Caenorhabditis elegans
Source: Gene Ontology annotations
Aspect: molecular function
Evidence codes: IBA biological aspect of ancestor; IEA electronic annotation

Genes annotated directly (1):
- ippk-1 (Inositol-pentakisphosphate 2-kinase): enables, IEA; IBA

GO term: inositol-1,3,4,5,6-pentakisphosphate 2-kinase activity
Catalysis of the reaction: 1D-myo-inositol 1,3,4,5,6-pentakisphosphate + ATP = 1D-myo-inositol hexakisphosphate + ADP + H+.
Identifier: GO:0035299
Synonyms: inositol pentakisphosphate 2-kinase activity
Parent terms: is a inositol pentakisphosphate kinase activity
